# GOBP_MATERNAL_TO_ZYGOTIC_TRANSITION_OF_GENE_EXPRESSION

Organism: Homo sapiens
Source: MSigDB 2026.2.Hs, GO biological process

maternal-to-zygotic transition of gene expression

Members (5):
- TPRX2 (tetrapeptide repeat homeobox 2)
- LSM14B (LSM family member 14B)
- NR5A2 (nuclear receptor subfamily 5 group A member 2)
- TPRX1 (tetrapeptide repeat homeobox 1)
- TPRXL (tetrapeptide repeat homeobox like (pseudogene))

Exact source: GO:0160021
